Organism: Homo sapiens
Source: Harmonizome dataset Pathway Commons Protein-Protein Interactions
Set type: interacting protein
Association: protein-protein associations from low-throughput or high-throughput protein-protein interaction data
Measurement: association by data aggregation

Genes (9):
IRAK4, SIGIRR, PRKD1, MYD88, RNF216, IRAK1, TLR4, IRAK2, TLR1

Gene list: TLR5
toll-like receptor 5. This gene encodes a member of the toll-like receptor (TLR) family, which plays a fundamental role in pathogen recognition and activation of innate immune responses. These receptors recognize distinct pathogen-associated molecular patterns that are expressed on infectious agents. The protein encoded by this gene recognizes bacterial flagellin, the principal component of bacterial flagella and a virulence factor. The activation of this receptor mobilizes the nuclear factor NF-kappaB, which in turn activates a host of inflammatory-related target genes. Mutations in this gene have been associated with both resistance and susceptibility to systemic lupus erythematosus, and susceptibility to Legionnaire disease.[provided by RefSeq, Dec 2009] (NCBI Entrez Gene Database, 7100)
Link: http://www.ncbi.nlm.nih.gov/gene/7100
